Organism: Bos taurus
Source: Gene Ontology annotations
Aspect: molecular function
Evidence codes: IBA biological aspect of ancestor

Genes annotated directly (1):
- NDUFAB1 (NADH:ubiquinone oxidoreductase subunit AB1): enables, IBA

GO term: acyl carrier activity
Binding an acyl group and presenting it for processing or offloading to a cognate enzyme. Covalently binds the acyl group via a phosphopantetheine prosthetic group and mediates protein-protein interactions with the enzyme conferring specificity. The acyl carrier protein (ACP) presents substrates to enzymes involved in fatty acid biosynthesis or in polyketide secondary metabolite biosynthesis.
Identifier: GO:0000036
Synonyms: ACP phosphopantetheine attachment site binding involved in fatty acid biosynthetic process
Parent terms: is a ACP phosphopantetheine attachment site binding; is a phosphopantetheine-dependent carrier activity
